Organism: Xenopus tropicalis
Source: Gene Ontology annotations
Aspect: biological process
Evidence codes: ISS sequence or structural similarity

Genes annotated directly (1):
- naa60 (N(alpha)-acetyltransferase 60, NatF catalytic subunit): acts upstream of or within, ISS

GO term: N-terminal peptidyl-methionine acetylation
The acetylation of the N-terminal methionine of proteins to form the derivative N-acetyl-L-methionine.
Identifier: GO:0017196
Parent terms: is a N-terminal protein amino acid acetylation; is a peptidyl-methionine modification
